PMC5362340 F1
Homo sapiens, Enrichr library PFOCR Pathways 2023

Study: PMC5362340
Set type: genes read from a pathway figure of a published paper
Resource: https://pfocr.wikipathways.org/

Genes (9):
- CALR (calreticulin)
- BORA (BORA aurora kinase A activator)
- MPL (MPL proto-oncogene, thrombopoietin receptor)
- STAT3 (signal transducer and activator of transcription 3)
- JAK2 (Janus kinase 2)
- PAK1 (p21 (RAC1) activated kinase 1)
- TPX2 (TPX2 microtubule nucleation factor)
- CDK1 (cyclin dependent kinase 1)
- AURKA (aurora kinase A)
